Organism: Homo sapiens
Source: MSigDB 2026.2.Hs, Human Phenotype Ontology

Members (6):
ARSK, DMRT2, GNPNAT1, KIF22, NANS, ZBTB20

Set: HP_POSTERIOR_SCALLOPING_OF_VERTEBRAL_BODIES
Posterior scalloping of vertebral bodies. An excessive concavity of the posterior surface of one or more vertebral bodies. [https://orcid.org/0000-0002-0736-9199]
Exact source: HP:0005121
